TENT2 (Homo sapiens): relations recorded in curated interaction databases

TENT2 interacts with ANXA2 (BioGRID) [PMID 21963895]; BCCIP (IntAct/BioGRID) [PMID 26186194, 28514442, 33961781]; CADPS (BioGRID) [PMID 32296183]; CALCOCO2 (IntAct/BioGRID) [PMID 21516116, 25416956]; CUL3 (BioGRID) [PMID 35563538]; DCAF15 (BioGRID) [PMID 31452512]; DTX2 (IntAct/BioGRID) [PMID 32296183]; ELAVL1 (BioGRID) [PMID 19322201]; ESR2 (BioGRID) [PMID 29509190]; HNRNPH1 (BioGRID) [PMID 35271311]; ILF3 (BioGRID) [PMID 33961781]; KRTAP6-3 (BioGRID) [PMID 32296183]; MIR10B (BioGRID) [PMID 28431233]; MIR122 (BioGRID) [PMID 28431233]; MIR128-1 (BioGRID) [PMID 28431233]; MIR128-2 (BioGRID) [PMID 28431233]; MIR138-1 (BioGRID) [PMID 28431233]; MIR141 (BioGRID) [PMID 28431233]; MIR145 (BioGRID) [PMID 28431233]; MIR155 (BioGRID) [PMID 28431233]; MIR15B (BioGRID) [PMID 28431233]; MIR21 (BioGRID) [PMID 28431233]; MIR222 (BioGRID) [PMID 28431233]; MIR29A (BioGRID) [PMID 28431233]; MIR29C (BioGRID) [PMID 28431233].
TENT2 interacts with MIR34B (BioGRID) [PMID 28431233]; MIR363 (BioGRID) [PMID 28431233]; MIR451A (BioGRID) [PMID 28431233]; MIR9-1 (BioGRID) [PMID 28431233]; MIR9-2 (BioGRID) [PMID 28431233]; MIRLET7A1 (BioGRID) [PMID 28431233]; MIRLET7A3 (BioGRID) [PMID 28431233]; MIRLET7B (BioGRID) [PMID 28431233]; MIRLET7C (BioGRID) [PMID 28431233]; MIRLET7F2 (BioGRID) [PMID 28431233]; NANOG (BioGRID) [PMID 26687479]; NR2C2 (BioGRID) [PMID 30463901]; OGT (BioGRID) [PMID 32994395]; RBM4B (BioGRID) [PMID 33961781]; RBPMS (IntAct/BioGRID) [PMID 25416956]; SOX2 (IntAct/BioGRID) [PMID 23667531]; SYMPK (BioGRID) [PMID 22727665]; TAF1 (BioGRID) [PMID 31753913].